# cerebral palsy

Organism: Homo sapiens
Source: Rat Genome Database disease ontology annotations
Evidence codes: EXP inferred from experiment; IAGP association of genotype and phenotype; ISO sequence orthology

A brain disease that is caused by damage to the motor control centers of the developing brain during pregnancy, during childbirth or after birth, which affects muscle movement and balance.

Genes annotated directly (143):
- ACADS (acyl-CoA dehydrogenase short chain): IAGP from ClinVar PMID:19800078
- ACTA2 (actin alpha 2, smooth muscle): IAGP from ClinVar PMID:25741868
- ACTB (actin beta): IAGP from ClinVar PMID:25741868
- ADCY5 (adenylate cyclase 5): IAGP from ClinVar PMID:11310626
- AIF1 (allograft inflammatory factor 1): ISO PMID:19010395
- ALOX5AP (arachidonate 5-lipoxygenase activating protein): IAGP PMID:18977990
- ALS2 (alsin Rho guanine nucleotide exchange factor ALS2): IAGP from ClinVar PMID:11586298
- ANKRD11 (ankyrin repeat domain 11): IAGP from ClinVar PMID:28449295
- AP5Z1 (adaptor related protein complex 5 subunit zeta 1): IAGP from ClinVar PMID:25741868
- ARHGAP31 (Rho GTPase activating protein 31): IAGP from ClinVar PMID:25741868
- ARSA (arylsulfatase A): IAGP from ClinVar PMID:25741868
- ASXL3 (ASXL transcriptional regulator 3): IAGP from ClinVar; IAGP from ClinVar PMID:25741868
- ATP1A3 (ATPase Na+/K+ transporting subunit alpha 3): IAGP from ClinVar PMID:15260953; IAGP from ClinVar PMID:20301294; IAGP from ClinVar PMID:22924536; 1 more
- ATP7B (ATPase copper transporting beta): IAGP from ClinVar PMID:18373411
- ATP8A2 (ATPase phospholipid transporting 8A2): IAGP from ClinVar PMID:25741868
- BRAF (B-Raf proto-oncogene, serine/threonine kinase): IAGP from ClinVar PMID:16439621; IAGP from ClinVar PMID:17704260
- BRAT1 (BRCA1 associated ATM activator 1): IAGP from ClinVar PMID:22279524
- BRCA1 (BRCA1 DNA repair associated): IAGP from ClinVar PMID:11802209
- BRCA2 (BRCA2 DNA repair associated): IAGP from ClinVar PMID:17576681
- BUB1B (BUB1 mitotic checkpoint serine/threonine kinase B): IAGP from ClinVar PMID:25741868
- CACNA1A (calcium voltage-gated channel subunit alpha1 A): IAGP from ClinVar PMID:25741868; IAGP from ClinVar PMID:28492532
- CACNA1D (calcium voltage-gated channel subunit alpha1 D): IAGP from ClinVar PMID:25741868; IAGP from ClinVar PMID:28492532
- CAMK2B (calcium/calmodulin dependent protein kinase II beta): IAGP from ClinVar PMID:28492532
- CAMSAP1 (calmodulin regulated spectrin associated protein 1): IAGP from ClinVar PMID:25741868
- CC2D1A (coiled-coil and C2 domain containing 1A): IAGP from ClinVar PMID:32581362
- CEP290 (centrosomal protein 290): IAGP from ClinVar PMID:25741868
- CHD5 (chromodomain helicase DNA binding protein 5): IAGP from ClinVar PMID:25741868
- CHRNA2 (cholinergic receptor nicotinic alpha 2 subunit): IAGP from ClinVar PMID:28492532
- CHRNB2 (cholinergic receptor nicotinic beta 2 subunit): IAGP from ClinVar PMID:26467025
- CLCN1 (chloride voltage-gated channel 1): IAGP from ClinVar PMID:10430417
- CLCN2 (chloride voltage-gated channel 2): IAGP from ClinVar PMID:19191339
- CLTC (clathrin heavy chain): IAGP from ClinVar PMID:25741868
- COL11A1 (collagen type XI alpha 1 chain): IAGP from ClinVar PMID:28492532
- COL4A1 (collagen type IV alpha 1 chain): IAGP from ClinVar PMID:17078022; IAGP from ClinVar PMID:25741868
- COL4A2 (collagen type IV alpha 2 chain): IAGP from ClinVar PMID:25741868; IAGP from ClinVar PMID:33912663
- CSNK2A1 (casein kinase 2 alpha 1): IAGP from ClinVar PMID:11574463
- CTNNB1 (catenin beta 1): IAGP from ClinVar; IAGP from ClinVar PMID:24668549; IAGP from ClinVar PMID:25741868
- DDC (dopa decarboxylase): IAGP from ClinVar PMID:25001633
- DDX3X (DEAD-box helicase 3 X-linked): IAGP from ClinVar PMID:25741868
- DLAT (dihydrolipoamide S-acetyltransferase): IAGP from ClinVar PMID:28492532
- DOCK7 (dedicator of cytokinesis 7): IAGP from ClinVar PMID:25741868
- DOCK8 (dedicator of cytokinesis 8): IAGP from ClinVar PMID:25741868
- DSP (desmoplakin): IAGP from ClinVar PMID:25741868
- DYNC1H1 (dynein cytoplasmic 1 heavy chain 1): IAGP from ClinVar PMID:23603762; IAGP from ClinVar PMID:25741868
- EEF1A2 (eukaryotic translation elongation factor 1 alpha 2): IAGP from ClinVar PMID:25741868
- EHMT1 (euchromatic histone lysine methyltransferase 1): IAGP from ClinVar PMID:25741868
- EMC1 (ER membrane protein complex subunit 1): IAGP from ClinVar PMID:25741868
- F2 (coagulation factor II, thrombin): IAGP from ClinVar PMID:20301327
- F8 (coagulation factor VIII): IAGP from ClinVar PMID:25741868
- FASN (fatty acid synthase): IAGP from ClinVar PMID:25741868; IAGP from ClinVar PMID:28492532
- FOXP1 (forkhead box P1): IAGP from ClinVar PMID:25741868
- GBA1 (glucosylceramidase beta 1): IAGP from ClinVar PMID:10079102
- GCK (glucokinase): IAGP from ClinVar PMID:19884385
- GFM2 (GTP dependent ribosome recycling factor mitochondrial GFM2): IAGP from ClinVar; IAGP from ClinVar PMID:28492532
- GLDC (glycine decarboxylase): IAGP from ClinVar PMID:16601880
- GLUL (glutamate-ammonia ligase): IAGP from ClinVar PMID:25741868
- GNAO1 (G protein subunit alpha o1): IAGP from ClinVar PMID:25741868
- GRIN2B (glutamate ionotropic receptor NMDA type subunit 2B): IAGP from ClinVar; IAGP from ClinVar PMID:25741868
- HEXA (hexosaminidase subunit alpha): IAGP from ClinVar PMID:10083731
- HEXB (hexosaminidase subunit beta): IAGP from ClinVar PMID:28492532
- HTT (huntingtin): IAGP from ClinVar PMID:25741868
- IFIH1 (interferon induced with helicase C domain 1): IAGP from ClinVar; IAGP from ClinVar PMID:24686847; IAGP from ClinVar PMID:25741868
- IREB2 (iron responsive element binding protein 2): IAGP from ClinVar PMID:25741868
- ITPR1 (inositol 1,4,5-trisphosphate receptor type 1): IAGP from ClinVar PMID:10664581
- JMJD1C (jumonji domain containing 1C): IAGP from ClinVar PMID:28492532
- KCNQ1 (potassium voltage-gated channel subfamily Q member 1): IAGP from ClinVar PMID:19716085
- KCNQ2 (potassium voltage-gated channel subfamily Q member 2): IAGP from ClinVar PMID:17576681; IAGP from ClinVar PMID:28133863
- KCNQ3 (potassium voltage-gated channel subfamily Q member 3): IAGP from ClinVar PMID:28492532
- KIDINS220 (kinase D interacting substrate 220): IAGP from ClinVar PMID:25741868
- KIF1A (kinesin family member 1A): IAGP from ClinVar PMID:25741868
- KLHL3 (kelch like family member 3): IAGP from ClinVar PMID:25741868
- KMT2A (lysine methyltransferase 2A): IAGP from ClinVar PMID:28492532
- KRAS (KRas proto-oncogene, GTPase): IAGP from ClinVar PMID:20147967
- L1CAM (L1 cell adhesion molecule): IAGP from ClinVar PMID:10797421
- LAMA2 (laminin subunit alpha 2): IAGP from ClinVar PMID:25741868
- LMBRD2 (LMBR1 domain containing 2): IAGP from ClinVar PMID:25741868
- LOXHD1 (lipoxygenase homology PLAT domains 1): IAGP from ClinVar PMID:24033266
- LRP5 (LDL receptor related protein 5): IAGP from ClinVar PMID:25741868
- LRRC56 (leucine rich repeat containing 56): IAGP from ClinVar PMID:28492532
- LRSAM1 (leucine rich repeat and sterile alpha motif containing 1): IAGP from ClinVar PMID:25741868
- MAP2K2 (mitogen-activated protein kinase kinase 2): IAGP from ClinVar PMID:17366577
- MECR (mitochondrial trans-2-enoyl-CoA reductase): IAGP from ClinVar PMID:17576681; IAGP from ClinVar PMID:25741868
- MFN2 (mitofusin 2): IAGP from ClinVar PMID:25741868
- MIPEP (mitochondrial intermediate peptidase): IAGP from ClinVar PMID:25741868
- MSL3 (MSL complex subunit 3): IAGP from ClinVar PMID:25741868
- MT-ATP6 (mitochondrially encoded ATP synthase 6): IAGP from ClinVar PMID:27450679
- MT-TA (mitochondrially encoded tRNA alanine): IAGP from ClinVar PMID:31965079
- MT-TL1 (mitochondrially encoded tRNA leucine 1 (UUA/G)): IAGP from ClinVar PMID:10799437
- MT-TT (mitochondrially encoded tRNA threonine): IAGP from ClinVar PMID:31965079
- MYO15A (myosin XVA): IAGP from ClinVar PMID:17546645
- MYPN (myopalladin): IAGP from ClinVar PMID:25741868
- NDUFA10 (NADH:ubiquinone oxidoreductase subunit A10): IAGP from ClinVar PMID:25741868
- NECTIN2 (nectin cell adhesion molecule 2): IAGP from ClinVar PMID:25741868
- NGLY1 (N-glycanase 1): IAGP from ClinVar PMID:16199547
- NHEJ1 (non-homologous end joining factor 1): IAGP from ClinVar PMID:28492532
- PAK1 (p21 (RAC1) activated kinase 1): IAGP from ClinVar PMID:25741868
- PANK2 (pantothenate kinase 2): IAGP from ClinVar PMID:11479594
- PDHX (pyruvate dehydrogenase complex component X): IAGP from ClinVar PMID:28492532
- PGAP3 (post-GPI attachment to proteins phospholipase 3): IAGP from ClinVar PMID:24439110
- PIEZO2 (piezo type mechanosensitive ion channel component 2): IAGP from ClinVar PMID:25741868
- PMM2 (phosphomannomutase 2): IAGP from ClinVar PMID:10386614; IAGP from ClinVar PMID:15844218
- POLG (DNA polymerase gamma, catalytic subunit): IAGP from ClinVar PMID:15477547; IAGP from ClinVar PMID:25741868
- POMC (proopiomelanocortin): EXP from CTD PMID:8980841
- PROC (protein C, inactivator of coagulation factors Va and VIIIa): IAGP from ClinVar PMID:24796542
- PTPN11 (protein tyrosine phosphatase non-receptor type 11): IAGP from ClinVar PMID:11704759
- RET (ret proto-oncogene): IAGP from ClinVar PMID:24336963
- RHOB (ras homolog family member B): IAGP from ClinVar PMID:25741868
- RNASEH2B (ribonuclease H2 subunit B): IAGP from ClinVar PMID:16845400
- RYR3 (ryanodine receptor 3): IAGP from ClinVar PMID:28492532
- SACS (sacsin molecular chaperone): IAGP from ClinVar PMID:25741868
- SBDS (SBDS ribosome maturation factor): IAGP from ClinVar PMID:12496757
- SCN2A (sodium voltage-gated channel alpha subunit 2): IAGP from ClinVar; IAGP from ClinVar PMID:12620097; IAGP from ClinVar PMID:25741868
- SCN4A (sodium voltage-gated channel alpha subunit 4): IAGP from ClinVar PMID:1310898
- SCN5A (sodium voltage-gated channel alpha subunit 5): IAGP from ClinVar PMID:24631775
- SCNN1B (sodium channel epithelial 1 subunit beta): IAGP from ClinVar PMID:25741868
- SLC12A2 (solute carrier family 12 member 2): IAGP from ClinVar PMID:25741868
- SLC16A2 (solute carrier family 16 member 2): IAGP from ClinVar PMID:25741868
- SLC6A1 (solute carrier family 6 member 1): IAGP from ClinVar PMID:25741868; IAGP from ClinVar PMID:28492532
- SMARCA4 (SWI/SNF related BAF chromatin remodeling complex subunit ATPase 4): IAGP from ClinVar PMID:28492532
- SNAP25 (synaptosome associated protein 25): IAGP from ClinVar PMID:25741868
- SNAPC4 (small nuclear RNA activating complex polypeptide 4): IAGP from ClinVar PMID:36965478
- SNW1 (SNW domain containing 1): IAGP from ClinVar PMID:25741868
- SOS1 (SOS Ras/Rac guanine nucleotide exchange factor 1): IAGP from ClinVar PMID:25741868
- SPAST (spastin): IAGP from ClinVar PMID:25741868; IAGP from ClinVar PMID:28492532
- SPG7 (SPG7 matrix AAA peptidase subunit, paraplegin): IAGP from ClinVar PMID:16534102
- SPTAN1 (spectrin alpha, non-erythrocytic 1): IAGP from ClinVar; IAGP from ClinVar PMID:25741868
- STRA6 (signaling receptor and transporter of retinol STRA6): IAGP from ClinVar PMID:19839040
- STXBP1 (syntaxin binding protein 1): IAGP from ClinVar PMID:19557857; IAGP from ClinVar PMID:25693842; IAGP from ClinVar PMID:25741868
- SYNE2 (spectrin repeat containing nuclear envelope protein 2): IAGP from ClinVar PMID:25741868
- SYT2 (synaptotagmin 2): IAGP from ClinVar PMID:25192047
- TAF1 (TATA-box binding protein associated factor 1): IAGP from ClinVar PMID:25741868
- TANGO2 (transport and golgi organization 2 homolog): IAGP from ClinVar PMID:25741868
- TLK2 (tousled like kinase 2): IAGP from ClinVar PMID:28492532
- TNXB (tenascin XB): IAGP from ClinVar PMID:25741868
- TUBA1A (tubulin alpha 1a): IAGP from ClinVar; IAGP from ClinVar PMID:24860126; IAGP from ClinVar PMID:25741868
- TUBB (tubulin beta class I): IAGP from ClinVar PMID:25741868
- TUBB2B (tubulin beta 2B class IIb): IAGP from ClinVar PMID:18414213; IAGP from ClinVar PMID:25741868
- TUBB4A (tubulin beta 4A class IVa): IAGP from ClinVar PMID:24526230
- UGP2 (UDP-glucose pyrophosphorylase 2): IAGP from ClinVar PMID:25741868
- UMOD (uromodulin): IAGP from ClinVar PMID:25741868
- VPS13A (vacuolar protein sorting 13 homolog A): IAGP from ClinVar PMID:25741868
- ZBTB18 (zinc finger and BTB domain containing 18): IAGP from ClinVar PMID:25741868
- ZNF335 (zinc finger protein 335): IAGP from ClinVar PMID:25741868

Genes annotated directly: IAGP from ClinVar (47):
BDP1 GDI1 MT-ND4 DEAF1 MATR3 MYT1L KDM5B GAB1 CHD8 FGFR1 ERF PC REEP2 NDUFA12 ANK2 SCYL1 KIAA1210 ASH1L ADAR ATP2B1 DIAPH1 GRIN2D SAMHD1 SCAF1 MT-CYB
ZNF292 CAPN10 CLCN4 KIF16B PQBP1 HCFC1 TCF4 CASK PIK3CA CACHD1 CSDE1 STT3A STAG1 INTS1 COG4 DNAH14 SYT12 HNRNPU NSD1 ASPM SON KMT2E

Further genes annotated to more specific terms (39):
WASHC5, AP4E1, KPNA4, ISCA2, ZDHHC15, SEC31A, AP4S1, AP4M1, GAD1, CBX8, STX1B, DES, PIGT, SLC1A4, GJA1, HECW2, ZFX, CLN8, CYP2U1, SLC2A1, LSM7, ADD3, TBK1, POLR3B, MECP2,
WDR45B, KCNJ10, KCNV2, UMPS, FBXO31, KMT2B, HPDL, UPF3B, EIF2B3, DOK7, CFTR, UBR5, KANK1, AP4B1

Identifier: DOID:1969
Synonyms: congenital cerebral palsy; CP; infantile cerebral palsy
Parent terms: is a Chronic Brain Damage
Child terms with annotated genes: spastic cerebral palsy (60); Renpenning syndrome (1)
